GO term: renal vesicle progenitor cell differentiation
Species: Gallus gallus
Database: Gene Ontology annotations
Description: The process in which relatively unspecialized cells acquire specialized structural and/or functional features that characterize the renal vesicle progenitor cells of the kidney as it progresses from its formation to the mature state. A renal vesicle progenitor cell is a cell that will give rise to terminally differentiated cells of the renal vesicle without self-renewing.
Identifier: GO:0072184
Parent terms: is a cell differentiation involved in kidney development; part of renal vesicle development
Aspect: biological process
Evidence codes: IEA electronic annotation

Genes annotated directly (1):
- OSR1 (odd-skipped related transciption factor 1): involved in, IEA
